Organism: Rattus norvegicus
Source: Reactome, Enrichment Map gene sets
Note: members projected from human orthologs

Genes (51):
Adrm1, Ccna1, Ccna2, Ccnd1, Ccne1, Ccne2, Cdk2, Cdk4, Cdkn1a, Cdkn1b, Cdkn1c, Cks1b, Cul1, Psma1, Psma2, Psma3, Psma4, Psma5, Psma6, Psma7, Psmb1, Psmb2, Psmb3, Psmb4, Psmb5,
Psmb6, Psmb6l1, Psmb7, Psmc1, Psmc2, Psmc3, Psmc4, Psmc5, Psmc6, Psmd1, Psmd11, Psmd12, Psmd13, Psmd14, Psmd2, Psmd3, Psmd6, Psmd7, Psmd8, Ptk6, Rps27a, Skp1, Skp2, Ubb, Ubbl1,
Ubc

Pathway: SCF(Skp2)-mediated degradation of p27 p21
Identifier: 10184837
